Organism: Homo sapiens
Source: Enrichr library Rare Diseases AutoRIF ARCHS4 Predictions
Set type: genes associated with a disease
Resource: https://amp.pharm.mssm.edu/geneshot/

Genes (200):
A1CF, AADAC, ABCB11, ABCB4, ABCG5, ABCG8, ACAA1, ACOT12, ACOX2, ACSM2A, ACSM2B, ACSM5, ACY1, ADH1A, ADH1C, ADH4, ADH6, ADI1, AFM, AGT, AGXT, AGXT2, AKR1C4, ALB, ALDH4A1,
AMBP, AMDHD1, ANG, ANGPTL3, AOX1, APCS, APOA5, APOC1, APOC2, APOC3, APOC4-APOC2, APOF, APOH, ARG1, ASGR2, ASL, AZGP1P1, BAAT, BHMT, BHMT2, C2, C3, C3P1, C4A, C4BPA,
C5, C6, C8A, C8B, C9, CERS2, CES1, CFB, CFHR1, CFHR2, CFHR3, CFHR4, CFHR5, CLUH, CPB2, CRYAA, CYP2A6, CYP2B6, CYP2C18, CYP2C8, CYP2C9, CYP2D6, CYP2E1, CYP4A11, CYP4A22,
CYP4F2, CYP8B1, DPYS, EHHADH, ENTPD5, EPHX1, F11, F12, F13B, F2, F5, F7, F9, FCN2, FGA, FGB, FGG, FGL1, FMO3, FMO5, FTCD, G6PC1, GBP7, GCKR, GJB1,
GLYAT, GLYATL1, GLYCTK, GNMT, GPT, GYS2, HABP2, HAO1, HAO2, HGD, HGFAC, HMGCS2, HNF4A, HP, HPD, HPN, HPR, HPX, HRG, HSD17B6, HYAL1, INHBC, ITIH1, ITIH2, ITIH3,
ITIH4, KNG1, LPA, MASP2, MAT1A, MBL2, MGAT4B, MLXIPL, MST1, MST1P2, MTND4P20, NAT2, NR1H4, NR1I2, ORM1, ORM2, OSGIN1, OTC, P4HB, PAH, PC, PCK1, PCK2, PCYT2, PGLYRP2,
PIPOX, PLA2G12B, PLG, PLGLB2, PON1, POR, PROC, PRODH2, RBP4, RBP5, RP4-608O15.3, RP5-966M1.6, SAA4, SARDH, SDS, SEC16B, SEPHS2, SERPINA1, SERPINA11, SERPINA4, SERPINC1, SERPIND1, SERPINF2, SHMT1, SLC10A1,
SLC22A1, SLC22A7, SLC25A10, SLC25A47, SLC27A2, SLC28A1, SLC2A2, SLC38A3, SLC39A14, SLCO1B1, TAT, TDO2, TF, TFR2, TMPRSS6, TST, UGT1A3, UGT1A4, UGT1A9, UGT2B10, UGT2B15, UGT2B4, UGT2B7, UROC1, VTN

Gene list: Tyrosinemia type 1
